# AGO2 (argonaute RISC catalytic component 2) (part 5 of 6)

Organism: Homo sapiens
Source: GTRD 20.06
Method: at least one ChIP-seq meta-cluster of the factor in the promoter, -1000 to +100 bp from the transcription start site

Bound genes, continued:
GPR89P, ENSG00000214273, ZNF442, NAGK, C9orf78, NFATC3, SLX9, AP001363.2, SFT2D2, CPEB4, UBE2L5, CHROMR, INSR, AL499627.2, EYA1, NAB2, TIAF1, EIF3J-DT, LYPLAL1-DT, AC009126.1, ENSG00000276302, NOL9, ZC3H14, MIR125A, DNAJC17,
MNAT1, PROSER2, ENSG00000198106, SLC43A2, RNU6-418P, UBLCP1, CMPK1P2, PRRG1, AC134349.1, ASPHD1, ENSG00000248394, PIGU, DBI, ENSG00000280916, KIZ, MINDY2-DT, TRMT6, CTAGE11P, UQCRH, AC243829.1, SSR4, MTF2, PTK6, SDHAF1, NEIL1,
SLC30A1, MCU, CCDC86, IARS1, TOP1MT, CARHSP1, CHORDC1, RPL17, CYP4V2, CABYR, USP7, HDAC1, HRAS, TYW3, CCDC200, RMDN3, DCTN4, HNRNPLL, H2BC15, CD151, ZNF75D, GUSBP2, ENSG00000258469, PARLP2, ABTB2,
ENSG00000259687, BCL2L11, EPC1, MYL5, AC007663.3, TSPYL2, MAMDC4, CFAP74, ECE1, RAD23B, RALGAPA1P1, MIR4525, OSTM1, LINC02453, POMT2, RGS14, MTFR2, ZNF830, RNF138, AC138932.2, SLC41A2, GPSM2, MAGOH-DT, SLC3A2, TPM1,
ENSG00000244573, AC018529.1, AL109811.2, NFX1, RPL7AP77, SCLY, HNRNPA1, UBAP2L, TNFSF12-TNFSF13, ZNF622, MYH9, POLD4, NHERF2, UBE2Q2P1, DGCR2, ENSG00000257941, ENSG00000115239, ENSG00000230647, XPOTP1, ENSG00000225264, RABL2B, LRRFIP2, NPHP3-ACAD11, XPA, TGFB1I1,
PLAA, SEPHS1P6, AP001412.1, ENSG00000255166, ENSG00000261202, CFL1P1, CFB, DISP2, ENSG00000230658, ENSG00000260285, ATG4B, FAM81A, HSH2D, ZNRF3-AS1, FBH1, RXRB, CXCL12, ENSG00000251513, RFWD3, LY6G6F, MRPL49, DNAAF19, TNRC6C, ACSS2, H2BC13,
TNRC6C-AS1, B4GALT7, SLC5A11, SETBP1-DT, YBX1P4, DUSP10, ENSG00000281273, ENPP7, KLF15, DCAF8-DT, ENSG00000237938, LOC112268198, UQCRC1, ST20, LNCATV, TMEM50B, ENSG00000259424, ENSG00000236867, ZNF606, NIM1K, BUB1B, SIRT6, PPP1R26P1, TMEM44, PSPH,
DNAH1, RALGAPB, ACBD7, ODAD1, GOSR1, CCDC194, SURF4, COSMOC, GPR162, MIA3, ANKS3, ANGPTL8, HERC1, DHX36, CYB5D1, AC099811.5, BX323046.1, MON1A, ENSG00000264714, DNAJB5, SNORD23, TRAM2-AS1, TXNL4A, HSPG2, ENSG00000237945,
AC010654.1, AC010997.2, TMEM79, AC008736.2, BDH1, ELOBP4, DKKL1, AC005779.2, ERFL, COPS8, MIR6829, PIGS, AC018730.1, ZNF277, TEN1, MYLK2, SURF1, ENSG00000267725, USP37, MBD3L1, THAP7-AS1, PPP4R3A, AC009686.2, ENSG00000259441, ASB7,
SCAPER, EEPD1, FLYWCH1, CCT4, OSTC, XXYLT1, RIPOR1, DENND1C, HSP90B1, DDB1, RBPJL, RWDD2B, ALG13, YEATS2, CCR10, ENSG00000261197, AC008760.2, AP001453.1, TSC22D3, COL5A1, ENSG00000214826, USP54, RUFY1-AS1, FBXO28, MIR762HG,
KISS1, AC005618.2, ZNF219, LINC01431, AP001107.2, SLC30A3, ENSG00000277913, RAB1B, NIPSNAP3B, PIAS2, AL133346.1, AC091153.2, GPR137B, GCC2, ANP32A, LCK, ZSCAN31, CLPTM1, TDRP, MYO15A, BCAT1, BSN, ENSG00000279306, CHERP, HM13-AS1,
RPS15AP12, MTMR9, PTGES3L, FAM76A, NRG4, BCAT2, EHD3, ZGPAT, AC105105.2, TRAM1, SLC25A51, ENSG00000279093, CDCA4, SIX4, CENPE, RNPEP, OSER1-DT, NAMPT-AS1, CDC27, TM9SF3, KLF10, MRPS6, MAGI1, EPHX3, KCNQ4,
ENSG00000278773, ENSG00000258790, USP3-AS1, TSPAN10, DLGAP1-AS6, LRRC46, C1orf159, TXLNA, REPIN1-AS1, UFC1, SUN1, AL162741.1, BRCA2, CRYGD, SIRT3, ENSG00000248641, ZFHX3-AS1, BUD13, B3GNT2, ZNF566, GLS, HTT-AS, ZDHHC1P1, EPIST, KCNC1,
CNPY2, SRRM2, CRYM, CDS2, SMIM26, P4HA2, CDKN2D, ENSG00000181222, ENSG00000225384, AC010205.1, PCNX2, MIR1238, NOTCH1, ERBB2, PRKCZ, GLIS3, FAM174A-DT, B3GAT3, STMP1, LINC02236, ABHD17A, VAMP3, SEPTIN7P9, NT5C2, TRIM46,
ZW10, ADGRG5, ENSG00000220483, GAR1, CMTR2, APTX, E4F1, ATG9A, ENSG00000271949, FAS, HABP4, ENSG00000260213, FGF18, ESPL1, CYP2AB1P, NECTIN2, ENSG00000243085, GPT2, AC008569.2, ENSG00000260403, ENSG00000272081, PPHLN1, ZC3H7A, ARNT, CCT8P1,
LINC02722, TAF4B, C5orf63, FAM162A, MIRLET7A1, Z94721.1, ENSG00000172974, ENSG00000280132, CFAP96, IGF2, ELK1, INTS6, ZNF821, ENSG00000254388, AL133499.1, KDM7A, RPL17-C18orf32, COL27A1, CMIP, ATG13, DCLRE1B, TULP4, TENT5C, PPOX, ZNF524,
ENSG00000267404, NUDT4, LOC124901355, ENSG00000273291, ENSG00000247324, H2AZ1, DPM2, FRAT1, CPSF1, TMEM221, PRRT3, MRPL32, KANK1, AC012676.3, NRF1, ENSG00000226200, MMP14, AC106789.1, LRRC37B, CDCA3, ADCY3, TANGO2, ENSG00000214347, LOC124906280, MALT1,
NUCLEOLIN, TMEM87B, GAS5, GPR137C, AF129408.1, CHD1, RASSF6, KRT18, CLUH, NCBP1, AL353593.1, BBC3, ITGB1-DT, MKI67, MIR328, HM13-IT1, EIF5A, OAS3, NBEAL2, SOCS5, CYP4F12, TEX44, RPL21P3, DIS3L2, CHSY3,
ADCY4, NTAQ1, SERINC3, ZNF7, MAFB, POLR1B, AC012065.3, MIR4655, BFAR, PODXL, PRPF39, ENSG00000215452, MIR145, ENSG00000276089, UBE2A, SPATS2, RN7SL160P, SRSF5, ENSG00000233203, STAB2, ZNF23, ENSG00000264589, SULT1A1, AC027796.1, AC110285.4,
SF3B3, ITGA9-AS1, NSL1, NUP93-DT, GSR, GDAP2, GATB, PGF, PLA2G7, LINC00665, AL662844.3, SETD3, PGS1, TBXAS1, CLASP1, IFT88, TMEM45A, TTC29, SNORD26, DNAJC10, RPS27AP8, RCC1L, XNDC1N, TSEN54, ENSG00000272752,
ENSG00000269806, HEBP1, ENSG00000244086, SERPINA10, MED30, EFNA4-EFNA3, ZNF35, APOC4, SOCS4, MRPS7, MIR6880, AC011468.5, C3orf80, MIR200CHG, AMFR, HISLA, ENSG00000258463, CREBZF, SRSF2, DDX18, ENSG00000237249, PAFAH1B1, RASSF1, NFKB2, POM121L2,
ZNF829, SCAND1, PSRC1, EIF2B1, DMGDH, DIS3L-AS1, CDK8, ENSG00000275666, RN7SL263P, TAF5L, CDON, RAD51C, BRIP1, ENSG00000269304, AC004528.2, ENSG00000249740, ENSG00000251461, HK3, MIEN1, SUB1, AL031432.3, ENSG00000267352, LYN, CCNB1, LRWD1,
FA2H, SNRPE, PARP1, AC020910.5, LNCOC1, ANKRD52, NCAPH, SLC9A5, EARS2, MCM2, CCDC12, SNX15, TTC32, RNU6-759P, OPRL1, DAB2IP, AC026202.2, SPATS2L, EIF2B5, ENSG00000275948, PSME3IP1, SCARNA22, RBX1, TRMU, TBC1D22B,
AC011455.1, CSRP1, SCN4B, DDX54, AC004466.2, PHOSPHO2, ATP10D, RNA5S17, ATP5F1B, FASTKD4, FSCN3, DRG2, P2RX4, Z93241.1, LYRM2, TMEM191C, PACSIN3, ZBTB21, PREX1, NFE2L1, SNORA5C, LGR4, COPG1, SERINC4, ELOVL1,
ENSG00000283189, DOK4, CASP3, GUSBP1, SLC22A17, HAS3, CADM4, HARBI1, HSPA5-DT, MAPK8IP3, SSR3, GTPBP6, SCAND3, DNAJB12, SLC25A34, NABP1, DAP, PKMYT1, ENSG00000233656, RHOBTB3, SNRPD3, RAI1, PRORSD1P, ENSG00000276805, KLHL17,
BRCA1, SIRT5, CCNJL, TGM1, IP6K2, LINC00853, POU6F1, PRPF40A, DDN-AS1, AC073389.3, POLG, TEP1, DNAH3, CFAP206, ENSG00000262583, RRP1, AC007608.2, AL390726.3, ALKBH3, ENSG00000263013, SLC39A1, GATAD2B, DGKQ, ABCF2, AC010735.2,
EBNA1BP2, PSMA3, SMARCD2, FAAP100, DCDC2, MELK, STK4-DT, MIR3913-1, PXN, SNORD12C, MT-ND4L, ENSG00000279982, RPS2P57, NCK1-DT, AL356859.1, BSN-DT, BEX3, AC010335.1, TRAPPC14, CYTH2, LMF2, Z98885.3, AC093904.1, SLC38A2-AS1, ENSG00000226767,
KHK, HECTD2, DGKZ, CACYBP, ZDHHC4, MRPL53, CHMP1A, NPM3, TLL2, HNRNPUL2, GNAT2, TNNT3, SLC51A, RPIA, LINC00942, CNBP, NECAB3, SLC38A4-AS1, PPP1R13L, ENSG00000230091, SEC31A, FXN, SOCS2-AS1, LOC101928525, PARP2,
SMPD2, GPAA1, AC012557.1, ENSG00000215158, SIPA1, DGKA, NDUFA10, BBS1, TRAPPC3, AC080188.1, PRADC1, AL132712.1, HELLS, NEXN, ZEB2, ENSG00000224093, PKD1P6, LOC124904642, NEURL4, AC051619.8, ENSG00000267348, NUDT1, ENSG00000271119, IQSEC2, ZNF181,
CSAD, CENPX, EIF2S3, DEK, FBXO25, AL158152.2, PCED1A, RPL32, GYPC, ICA1L, CDK2AP1, ZNF140, RNPC3-DT, SLCO2B1, ENSG00000234678, GAR1-DT, ENSG00000259784, AC011445.2, KRT18P4, EFCAB13, USP13, NPTN, SNRNP40, SP5, SLX4IP,
SLC39A14, NKX2-8, LINC03235, ADGRV1, POFUT4, PCSK7, SIK2, AMOTL2, DLL1, B4GALNT2, LINC01844, UBA5, AP001972.2, SMPD1, LPCAT4, AC016737.1, SLC25A15, MBNL2, CXADR, GFOD2, ENSG00000245526, RALGAPA1, NEFHP2, ENSG00000244627, MIR6747,
ENSG00000239899, COL7A1, CENATAC, TMEM35B, ENSG00000235013, MDP1, UBE2D4, ENDOV, SPAG8, ZNF331, SLC13A5, ATP5F1D, ENSG00000252461, C1GALT1C1L, TAF2, UNC93B1, RNASET2, NUDT9, PROCR, ENSG00000004866, LINC01639, MYH9-DT, ENSG00000230084, SEC14L4, CPSF4L,
STX4, MIR1301, CORO6, TLCD2, FZD6, SMAD2, SBF2, SNORD45C, ENSG00000213612, ACSM5, NEK11, MED12L, BRIX1, CCT3, IL17RB, AL844908.1, AGL, BCORL1, GRAMD2B, AC114341.1, CHST15, CFAP65, SLC7A5-AS1, ENSG00000215720, AK4,
LNP1, RETREG2, CARMIL1, UBE2Q1, AIFM2, ANKDD1A, LCORL, TOP3A, CILP2, DDX55, SLC4A11, EIF2B4, PLBD2, SLC24A1, BIN1, ENSG00000262481, MTUS1-DT, HOGA1, C6orf47, P3H4, ZFP41, DDHD1-DT, LINC00940, AL450992.1, MIR96,
SKIDA1, PPP1R15A, PEX39, ZNF639, PCNX3, KRT18P7, LTV1, MT-CO1, NXT1, YPEL5, HIGD1A, MANSC1, ENSG00000272677, SUSD2, ENSG00000283151, AC134682.1, AC091132.2, CNN2, LRAT, TIPE3, LRRC4, AC020928.2, AC104564.2, TADA3, LOC100420066,
ENSG00000283563, RNY1P6, HOXC-AS2, DENND6A, INTS13, EPB41L1, THAP7, TCERG1, TRPC1, ADAT2, PUDP, GINS1, AC021549.1, H4C16, ENSG00000258311, ENSG00000258653, ZBTB46, MTTP, ADAM10, AL133230.1, MIR6753, RASL11A, TMEM60, WEE2-AS1, MAT2A,
AC068025.1, NEDD8, STK26, AC109454.2, AC025580.3, RPA3, ZNF184, GLI4, CYRIB, LMF1-AS1, AC006547.2, ZFAT, SLC25A21, NDUFAB1, VEGFB, SIVA1, ENSG00000223669, HARS1, KAT6B, LRRC42, GSPT1, LINC01089, AC096649.1, MISP3, ECI2,
TADA2A, MAP2, ENSG00000279792, RAMP1, AC135048.3, CACYBPP3, ENSG00000198134, ENSG00000279827, HAPLN4, MIR4755, POLR3E, AC005342.1, LRP1, POMZP3, AC020934.2, PHLDB1, TRPV1, PLAT, PRR11, CHCHD3, PAQR4, OSBPL11, MGAT4B, NCOA1, DYNLRB2,
AC015917.2, MAPK14, AL356309.1, MIR499B, MIR6719, AC069185.1, ATP6V0D1-DT, TPRA1, CFAP53, AC015802.4, DHRS2, ATP5PF, SFTA2, ENSG00000213018, TRIM36, IFT57, ARL5B, MIR3188, ENSG00000249545, PAIP2, RNF213, NDUFB6, ENSG00000238251, ENSG00000230914, RPS6KB2,
ENSG00000250853, HELZ2, G3BP1, RPUSD3, LRMDA, LZTS2, PLAUR, ICAM1, DUS4L, AL161729.2, LRRC78P, FBXO11, CDK2AP2, AC018553.2, GPR176-DT, OXLD1, TUBB1, XRN1, TIGD6, MVB12A, DUSP11, RN7SL636P, AP5S1, CES1, DENND5B,
WDR5B-DT, TASOR2, CUL4B, ENSG00000273171, ATG7, TRMT2A, WASHC2C, NUP62, NDUFA6, RDH13, MARK3, AC005306.1, ENSG00000228323, PSMG3-AS1, PBRM1, ABCF3, DGAT2, SNORA80E, PKD1P3, CARD14, AC118755.2, MT1F, NSMCE1-DT, HMGCLL1, AC012467.2,
PPP2R1A, CFAP141, TXNDC12, PRKCA, HACD3, OLA1, TNRC6B, PTGES3, ETFA, NOTCH3, GOLGA2, ENSG00000259827, SLC26A10P, CHCHD10, GJB1, SSR2, NSUN3, PPME1, GCSIR, AC074050.4, EPPK1, RANGRF, ENSG00000204860, ENSG00000227953, CYB5R1,
RAPH1, ENSG00000262660, SHBG, AC007193.1, EHMT1, HOXA4, RBM47, IFT20, THAP2, BRWD1, ENSG00000269921, MESP1, GDPGP1, OGFOD3, MAP1B, SLC6A13, AC008079.1, AC010531.5, PAGR1, AC005379.1, ENSG00000265342, SNRPG, ENSG00000262420, BBS7-DT, RIOK2,
CUL3, ENSG00000230551, USP32, ENSG00000253552, PREX2, PRKAA1, FDPS, AL008635.1, SEC23IP, GPR157, LOC105370947, CABLES2, DLGAP3, GNAI3, SEMA6A, COQ7, PAK2, MIR9500, PON3, CENPH, ENSG00000279979, AC019131.1, AC044849.1, TONSL, ABCB9,
RNFT2, GADD45B, PPP6R1, ENSG00000255875, ZC3H15, AFG2A, KCNQ1OT1, ENSG00000260000, AFF1, AP001062.1, SIGMAR1, PLSCR3, MIR5588, CCDC47, AC087289.2, BCL2L1-AS1, RCAN3, USP19, SMC4P1, HOXA1, AC132217.1, AL512625.2, TDP2, BCOR, MRGBP,
MIR3142HG, ARHGEF12, AC027601.3, HTT, DIDO1, PKD1, LINC01843, VPS72, AIP, WNT2B, ZFP36L1, AC074050.3, ENSG00000274397, LINC02798, KIF5A, KCTD10, WWP1, CLU, ZDHHC6, CTCF, UBE2F-SCLY, DLEU2, SLTM, ARHGAP23, MGA,
TRA2B, C1orf35, PDZK1IP1, LINC02525, IFT70A, LINC01902, MAP1LC3A, ENSG00000227262, FGFR1, ZFAND2A-DT, MSX2, PIGB, CAMK1, ENSG00000271361, DEDD, ENSG00000166272, TMEM170A, DLG4, PLXND1, AL604028.1, MAGIX, MT-ND2, PTPRF, ACTR8, BEST1,
AP4B1, TNFRSF10A, LMLN, SOCS3, ENSG00000264575, LSM2, ZSWIM3, SEC22C, AC093503.2, SEC61G-DT, GLE1, BICDL2, SLC38A10, IFI27L1, CPE, CLIP2, AC010761.2, UBE2J1, APLF, SAE1, TMEM198, PRDM6, FRG1HP, ENSG00000256073, POLN,
KDM6A, NR2F2, SPRYD4, CTDSP1, ATP6V1D, PTCD1, SLC39A13, ENSG00000252787, KNTC1, MELTF, TMC5, SLC20A2, SERPIND1, ENSG00000259586, SMIM29, GET3, CKLF-CMTM1, ETS1, BRF2, LINC02777, PEX10, MIR425, PTPN21, ZBTB7B, A3GALT2,
LINC02987, CUTA, MT-TQ, WDR59, PUS1, FAM20C, NONO, TBL2, XRCC1, ENSG00000224680, ENSG00000269737, ENSG00000268230, TGFB1, UQCRQ, MGC16275, LOC105371129, TMEM126B, TRPC4, AC009133.2, SLC46A1, THAP9-AS1, MLLT6, ENSG00000261884, PPEF1, ANKMY1,
CDKN2C, FHIP1A-DT, IL1RAP, PCID2, TDRD12, MTX1, ENSG00000280163, ENSG00000248727, ENSG00000276116, SLC38A6, SERF2, SECISBP2, ENSG00000229582, DDX5, KCNRG, THUMPD2, NT5DC2, ZNF799, KLHL18, HOMER3, ENSG00000272888, VAMP2, AC133539.1, ADORA2A-AS1, EGR3,
SOWAHD, TAGLN2, POLE, ENSG00000259799, SAMD3, PCDH19, AC021242.3, DYNC2I2, PTPRD, ATP5PB, AL355306.2, ADAM15, CELSR3, ARFGEF3, TGDS, MRM1, RN7SL15P, LOC100505942, HNRNPL, GALNS, ELMO2, CIITA, KF456478.1, AQP4, ENSG00000259546,
RN7SL178P, MIR6777, HOXA5, SETD5, LINC00479, DDX39A, STMN3, ENSG00000223349, ENSG00000272617, AANAT, FAIM, ENSG00000139323, OXSR1, ENSG00000270475, SLC27A5, CMPK2, TAX1BP1-AS1, POMT1, ENSG00000244513, ENSG00000280248, MOB3A, ATOSA, DNAJB3, GOLGA7, ENSG00000257252,
FBXW2, ENSG00000259474, EFCAB5, ENSG00000213440, PHOX2A, PIP5K1C, MRPL50, NR2F1, WWTR1, AP1B1, CCDC181, ELF4, NRL, ENSG00000144455, ENSG00000232273, AC064801.1, EIF4A2, ZNF606-AS1, ENSG00000267765, RPL34-DT, AC026191.1, RICTOR, ENSG00000255965, SYT16, RRN3,
AP000781.1, ARPIN, COX6B1, ENSG00000215006, DAP3, MIR3678, AP001065.2, CTPS2, HECA, NUP37, CDC42EP1, SQOR, CDH5, SLC7A6OS, ACAD10, RCC2, OTX1, PFKFB3, AC128709.1, MRPL11, A1BG, ENSG00000235351, ZNF274, ANKRD17, NABP2,
ENSG00000235354, SNX24, ENSG00000246250, DIABLO, TRMO, RNU4-52P, RPL7, RIPOR2, CDKL3, GNG4, ENSG00000198211, ENSG00000274259, NR1D2, MIR6738, KLK8, SERPINE1, GPLD1, TREX2, NOL11, PTEN, SH3GLB2, GPX4, FBRSL1, AC020978.4, ERRFI1,
NPRL2, CHTOP, MED31, DYNC1LI1, MACROD1, PLEKHJ1, ENSG00000235333, CNNM4, ENSG00000205622, LINC01285, ENSG00000283299, MTMR9LP, GADD45A, LOC124904152, C2orf48, SND1, STXBP1, LMAN2, GPATCH8, UPK3B, ENSG00000278665, MIR100HG, ADM, PDK3, RNU6-930P,
ENSG00000228201, CTNNB1, RBM48, ENSG00000254678, ZNF280C, WARS2-AS1, PHYKPL, Z83851.2, PAAF1, BZW1, NCKAP1, EEF1B2, GIPR, WDR45B, ENSG00000280311, ENO1, ABCD3, RNA5SP84, AC022113.1, TXLNG, ABHD12, SPTBN1, ZNF511, RPS2P17, TEX10,
AC018558.2, WIPF1, SARAF, PPP1R3C, LUZP1, ZNF576, MAST1, SMC2, PRKAR1B-AS1, GCNT2, PRMT5-DT, TWF2, ENSG00000278999, RNU6-8, IGSF3, UNC119B, LINC01271, FAM234A, DYNC1LI2-DT, UQCRFS1-DT, ZMYM2, GSC2, NMB, ENSG00000229068, LINC01376,
CYP39A1, AC013468.1, ZNF623, AC024909.1, DDX56, FIRRM, HSF5, ANG, CA15P1, CDK13, MIR941-2, GLS2, HAUS4, RNU6-663P, MSL2, ZNF20, AC027644.3, PDGFA, PANK2, KCNT1, GNPAT, UTS2B, ARPC1A, TP53I13, PLEC,
UNC50, AC024060.1, AC234917.1, SALL4, TFPI2, NAA50, CCDC112, EMC2, EDC4, HAT1, ENSG00000171570, DVL1, UBE2V2, STX8, CFL1, Z97653.1, PDS5A, BCR, TNRC18, LINC02226, SNORA74A, FBXO42, PDIA2, TMTC1, PARD6B,
ENSG00000259657, ENSG00000240006, FLVCR1, PLAG1, ADAMTS14, SNX17, LENG9, TMEM129, ARFGEF1-DT, EAPP, PURB, ERVK3-1, DYNC1I2, LIAS, UQCC6, ENSG00000281348, MAK, ENSG00000180385, SMARCA1, KCTD16, HOOK2, ENSG00000267676, DIPK1B, GNL3, GPRC5A,
DENND3, LINC03011, ENSG00000275294, ZNF81, YTHDF1, AC132872.1, PABPC1L, AC130371.1, RNF8, U3, CTSH, ENSG00000232882, AC010542.5, HLA-V, DR1, RNU1-134P, EPS8L2, MIR3939, RAD18, CDADC1, TAFA2, SEMA6A-AS2, SAR1A, ENSG00000248340, SNORD116-4,
TMEM214, FBN1, DPM3, RAB11FIP4, NR1H3, AL035701.1, MCMDC2, LINC00658, AIFM1, MNX1-AS2, CTSZ, AC013731.1, CINP, MTIF3, AC007114.2, ZNF774, STX5-DT, AP000350.5, UQCC1, AC126177.3, POLR1C, AC069503.3, ZNF41, AHNAK, TMTC4,
SMARCB1, GPR139, RFXANK, APOBEC3D, TEX9, DENND3-AS1, AC008870.1, DUS1L, ACAD8, SGTA, TOLLIP-DT, ENSG00000213946, SLC35G2, SCHIP1, CABLES1, ILF3-DT, ZNF146, RNASE4, ENSG00000238132, BABAM1, AP003396.3, ZNF571-AS1, ZNRF3, QPRT, AC245140.2,
ERI3, CPN1, SLC4A8-AS1, HOXD1, FES, UBE2J2, ENSG00000273259, AHCTF1, MTMR2, AURKA, ENSG00000246334, PEX11G, ZNF689, S100A6, PMPCA, NDRG1, GMIP, MCM6, AMDHD2, EIF4A3, PIM2, AL591895.1, RBM42, MPG, SNUPN,
ENSG00000228305, ENSG00000253041, AC137894.1, AL023803.3, ATG10, ITGA10, AKAP17A, IFT140, AC010997.5, LIN9, DLX1, MTERF1, LOC105376060, PRKCG, CC2D1A, KIF23-AS1, PRKRA, GTF3C2-AS1, RCOR1, ATXN7, H2BC8, ELMO3, RPL10, MYD88, PIGQ,
ENSG00000273265, THAP4, FAM53B, SCUBE3, LCMT1-AS1, MYL12-AS1, ENSG00000267980, DLC1, HNRNPC, LOC124904048, CETN2, TEDC2, USP2, SVIL-AS1, VRK3, MAU2, CCDC144NL, NDUFS8, LETMD1, HSPA1A, DET1, AC005726.1, ATP5MC1, CTAGE3P, DCAF11,
NR2F1-AS1, PIGW, PIK3CD-AS2, TIE1, ENSG00000265982, IQCC, NCKIPSD, BGLAP, ENSG00000272980, PRSS57, KCNH3, BMP7, SMUG1, AC048341.2, ENSG00000265451, ZCCHC24, ENO2, IGLVIV-53, AHI1, C6orf62, PPP1R13B, TNS1, CRIP1P3, MOSMO, PIM1,
AF129075.1, ENSG00000262099, CHD9, CCDC124, ACTG1P25, PRR5, FAM86EP, ZDHHC1, SYT17, ZNF8-ERVK3-1, CETN1, ATN1, RIGI, KCNQ2, GTF3C5, AC139149.1, AC011466.1, ENSG00000267530, KNOP1, REXO5, PRRT2, CEP68, ZNF385B, ENSG00000279172, ENSG00000272645,
HARS2, ANAPC10, RNU6-237P, WWP2, ZCCHC17, VMA21, VESTAR, SLC35B1, PPP1R10, PRR12, BRPF1, ROPN1L, PAM, UBXN4, HPCAL1, RABGGTB, CLUL1, NUDT18, FAM53A, SMPD4, ENSG00000216775, SH2D3A, CHCHD5, EIF3J, TSC22D1,
CPT2, PEX3, NKILA, GSDMD, EXOC3L4, KSR1, TMX4, AC007950.2, JMJD7, IDUA, VPS28, ARMH4, ELOB, AL132857.1, KIF9, MRPL34, MPHOSPH9, ADM5, TBC1D9, MALAT1, UBE2H, UBE2E2, DERL2, TMEM114, ENSG00000273341,
TRAIP, RNF31, SQLE, IPMK, SPSB3, SLC7A7, EFCAB14, DRD4, RPS8P4, OR7E14P, GYG1, RSRC1, AL355802.3, MYBBP1A, AL117328.2, ENSG00000274420, CDK5RAP1, TMEM123-DT, RCC1, AGPS, ENSG00000213888, UIMC1, ENSG00000243686, SMIM22, ATP11C,
MT-ND5, TRIM62, ITIH3, EPHA2, NUF2, ZMYND8, ENSG00000224043, AC104129.1, MAP3K12, ZNF496, KIF16B, TBL1XR1, SPRED3, RAVER2, BCL2L2, RN7SL176P, FBXO2, DCUN1D5, SGPL1, PTPN23, SLC11A2, AC091736.1, GOT1-DT, ENSG00000279536, RNF181,
HLTF-AS1, DESI2, RER1, UBE2L3, ENSG00000264834, TIFA, AL139099.4, AMMECR1L, CROCCP3, CCDC66, AC004839.2, YWHAQP5, KPNA4, KALRN, AASDHPPT, AC008608.2, GAPVD1, AL109976.1, CCNT1, FCRLB, FLNA, REV1, MIR345, PPP1R35-AS1, CCN1,
CNTNAP2, KPNA3, AL035458.2, UBFD1, MCAT, AL583722.1, RNF166, KLC1, NAT9, RAB17, COQ3, RPS6KA5, ENSG00000263063, SPAG9, LINC00881, PTOV1, HCN3, GUSBP11, MAPK12, JTB, MOGAT1, PPP4R4, SNTB1, MIR3187, P4HB,
SEC16A, FKBP8, CIAPIN1, ENSG00000279369, ENSG00000234816, CASD1, PTMA, ENSG00000245904, ENSG00000271380, ZPR1, GRM2, EZH2, MACO1, RNF216, VWA8-AS1, PYCR3, NICN1, ENSG00000273432, STIL, RNU6-1098P, MIEF1, TMEM182, BAG1, PHF11, AC126118.1,
ENSG00000226425, EMC7, IL11, AL360181.2, AC008738.5, TRPM6, CLCN4, ENSG00000283196, MIR4522, RPS11, GRK2, GPR108, TUBA1C, AP000692.2, ENSG00000258656, METAP2, USP14, FERMT1, NOTUM, TMF1, SLC38A3, ZNF318, PPIG, HILPDA, PRAG1,
SYNPO2L-AS1, TREH, SRPK3, ENSG00000270673, PMF1-BGLAP, DEPDC4, UHMK1, AC015871.4, NPDC1, RUVBL2, SMAD1, IFRD2, INAVA, ARMC6, ENSG00000280426, LASP1, AC125257.2, ORAI1, ILRUN-AS1, HOMER1, PEG10, ADD1, HAPLN1, TNFSF13, LAMC3,
CNOT2, ENSG00000272657, AL022328.1, ENSG00000283277, LOC105374971, MIR6802, CFAP68, C1GALT1, AL160313.1, AC087742.1, ENSG00000258380, RAD51D, ATP11A-AS1, CACNA1A, CREM, ENSG00000233396, BIN3, SPTSSB, DCXR-DT, SUCLA2-AS1, CASP8, STRADA, ENSG00000279833, P3H3, RMND5B,
AVPI1, RNF25, NR2C1, EFHD1, CCT7, CEMIP2, ENSG00000271002, SENP3, CCT6P3, CCNJ, RWDD4, TRIP4, ENSG00000232044, CNIH2, RHBDD1, RSBN1L, DEAF1, ENSG00000280607, TRIM17, FAM21EP, LHPP, RAB26, SSH2, YIPF6, AL109811.4,
WDFY3, VCP, UBIAD1, ZDHHC18, ENSG00000260664, MIR378A, DOCK4, TBK1, MICALL1, IRF2, GRK3, AK2, ZNF487, ABHD13, AL390816.2, U47924.1, REXO1, RPL4, WWTR1-AS1, AC017104.1, ADORA2A, RPL41, PIGA, PSMG1, MADCAM1,
ENSG00000173366, AC084035.1, PPP1R9A, MAFG, AC139530.3, LPAR2, CLOCK, C11orf96, JMJD4, KIAA0753, UBE2G2, RNU6-218P, CCDC9, VGLL4, MARS1, DRAM2, AC067930.3, POU4F1, COL18A1-AS2, GRSF1, ENSG00000230337, ENSG00000204055, SNHG26, FN1, TNFAIP8,
C8orf76, DERA, SFPQ, ZNF174, PPP4R3B, IMMTP1, ASGR1, AL645924.1, AL133520.1, LOC124902769, CCDC91, FBXO44, TCAIM, STUB1, ENSG00000230290, ENSG00000196096, NSMCE1, RNF111, RAD51, MMUT, TRAF1, KCNJ10, AC007485.1, CMC2, NKIRAS2,
CLN8, GABRB3, ENSG00000261056, U2SURP-AS1, AC025766.1, PIN1, SCRIB, LINC00471, STAG3, TRIM8, CAMSAP2, PTH2R, ENSG00000259363, ZBTB14, LINC02139, BANF1, XKR8, PCGF5, GLB1L, ADD3, PKIB, STX3, ENSG00000279601, TP53BP2, LCAT,
CNOT1, UCHL1-DT, XPO7, GALNT10, ZNF32, INTU, C14orf93, LNX2, STARD4-AS1, AC018761.2, SNORA5A, STPG4, MPPE1, CCDC9B, ENSG00000279259, XYLT2, TNFRSF10B-AS1, FANK1, TTC14, GOLGA4, SPMIP6, MT1X, SON, AAK1, ZNF260,
LOC100422526, ENSG00000255835, HTRA2, RPS2P29, ENSG00000283182, ENSG00000258048, SCNN1A, AC091133.3, CLUHP3, RPL32P27, RNU7-113P, PLEKHA7, UBE2D3, U2AF1L4, GK3, RPS20P9, OSMR, PAXIP1-DT, RAPGEF4, AL049840.5, MOSPD3, GTF2IRD2B, SLC25A5, LINC01134, ZNF865,
NME6, SLC25A2, PTPDC1, PDE9A, SUPT3H, SLC25A35, ENSG00000229036, COX14, ACOX3, FAM222A-AS1, LINC01524, ENSG00000220734, SDCBP2, CAB39, ENSG00000254860, GSK3A, HNRNPUL2-BSCL2, PSME3, PLD1, ALDH3B1, SEMA6B, ENSG00000227775, EPHX1, ZNF587B, CENPN,
FALEC, HCFC1, PIK3R3, SLC5A9, ITIH1, KCNIP2-AS1, GAB2, RAB6A, LOC105372480, RPS23, PPT2-EGFL8, PSD2, BOLA2P2, SLFNL1, MBNL1, RNGTT, HCFC1R1, ENSG00000268790, AL450344.3, ENSG00000271443, KANSL1, ENSG00000260345, ZNF674-AS1, SCMH1-DT, TICRR,
TSNAXIP1, VASH1, ENSG00000223799, AP3M1, AL391069.3, OVOL3, AC016999.1, CATSPER2P1, AGER, BET1L, PRKAR1B, ENSG00000255872, SNX3, RAPGEF3, MTO1, BORCS7, KCTD5, SGTB, MAP2K2, ENSG00000254732, ENSG00000279840, ADHFE1, CROCCP2, AL080251.1, ANKRD27,
ENSG00000225282, ENSG00000259943, COMMD5, WDR1, SFI1, ENSG00000264066, CCDC157, RAD54L, SYNE3-AS1, ACTR10, ENSG00000263731, LTB4R2, MEIS3, PRSS51, ENSG00000212978, ATP5PD, CSNK1G2, NSMCE4A, AL121761.1, RNF121, OSBPL9, ENSG00000266950, RLIG1, TRIM41, UBAC2,
PPP1CB, SYVN1, MCRS1, HECTD4, TIMM17B, AC004233.3, H3-3A, TZMP1, LONRF3, NDUFA5, CBL, WSCD1, PALB2, RGS12, ENSG00000253882, HIP1R, TSKU, EPB41L5, COA4, SORBS3, L3HYPDH, ENSG00000269590, ZNF668, IDH3A, RANBP17,
ENSG00000251273, FBXO21, BOD1, NOP58, TMEM163, CPLX2, MT-TE, ANKRD39, ENSG00000282527, CRISP2, ORM1, SNHG10, NAA60, EGLN3, RIDA, LRRC9, KRT18P15, PSPN, TMEM217, MSMP, MME, ENSG00000281010, STRAP, SLC16A10, PUM1,
USP33, AC084864.1, ZNF490, SUGT1P3, SUPT5H, ERCC6L, ABCC3, FAM169A, AL118558.3, FUZ, CDIPT, ENSG00000279576, ENSG00000120709, AC145207.2, GPCPD1, HDAC11-AS1, MEIS2, CD24, WDR31, SNHG1, ENSG00000255921, ENSG00000251569, PKNOX1, BSDC1, LPCAT3,
TNFRSF10A-DT, DNAJC11, ASAP1, ZMYND10, NOL12, SETMAR, AC006213.2, EPS15L1, AC092807.3, CNDP2, RALYL, ENSG00000248587, METRNL, HSF2, CDK1, NSA2, AP001437.1, CAPRIN2, ENSG00000268061, ENSG00000261054, TUBA1A, DTWD1, ZNF558, GPHN, TMEM97,
GPBP1, MIR99B, MTFR1L, ZNF704, ITFG2-AS1, SLC38A1, CDC42, FAM47E-STBD1, MIR579, USP18, TATDN1, ATP6V0D1, PFKFB4, MCM9, ARL6IP6, TMEM168, ARF4, RMP64, NASP, NLRX1, SPTAN1, AL356017.1, MAN1A1, MRPL21, BCAP31,
ENSG00000249012, TNFSF14, ENSG00000260774, MRPL38, NOL4L, AL137856.1, VLDLR, TMCO1, ENSG00000269032, MRPL48, AC087289.5, SMIM5, GOLGA8B, AC024267.6, SAXO2, MRPL27, NFAT5, LRRC8D, ME3, ENSG00000235042, GALT, ERFE, SLC60A1, SLC25A24, PHKG2,
SNORD59A, NUDCD2, PLS3, GALR3, AC008750.4, SMC5, CRIM1, PPFIBP1, LCN12, DISP3, TMEM131L, SOX9, MYRF-AS1, AC092944.1, ZNF652-AS1, AC108488.1, AL139099.1, RCBTB2, LENEP, ALDH1L1, RBM43, LINC-PINT, DPH1, ZNF582-DT, AL109811.1,
ATAD3C, FXR2, TRAPPC6A, MAGI3, BPGM, COXFA4L3, ENSG00000237008, PIERCE2, PTGFRN, TCOF1, TMEM11-DT, EBF3, MSANTD2-AS1, SRRM5, MIR375, AC100791.2, TACR1, LOC101928053, STX18, ARPC3, PATL2, EMID1, CCDC59, TNKS2, ENSG00000271040,
NPR2, TTC23L-AS1, FNIP2, PSMD7-DT, NIFK-AS1, KHDC1-AS1, ENSG00000228288, MRPL57, AL136295.7, PELP1-DT, YIPF3, ENSG00000224505, SACK1G, NCAPD3, KRIT1, APOL1, FLCN, RNPEPL1, TMEM219, PTGES2-DT, COMT, ENSG00000186184, AKT1, RARS1, RPL7A,
PRRG4, NTN4, RNU7-127P, CDK12, HEPACAM, P2RY2, ENSG00000230929, GEMIN6, SYN2, ZSCAN32, ARHGAP21, HLA-K, RNA5SP383, TSLIG3C, IDH1, AKR7A2, RN7SL525P, STXBP5, AC099508.1, FLII, KHNYN, CRYZL1, NAA20, CELF1, RBBP4
